Gene group: C3 and PZP like, alpha-2-macroglobulin domain containing (CPAMD)
Species: Homo sapiens
Database: HGNC gene groups
Description: References: PMID:11861284, PMID:35874789.
Identifier: HGNC group 1234
Child terms with annotated genes: Alpha-2-macroglobulin family (4)

Members (6):
C3, C4A, C4B, C5, CD109, CPAMD8

Further genes annotated to more specific terms (4):
PZP2P PZP A2ML1 A2M
